PMC6547541-13059 2019 1713 MOESM2 ESM.xlsx-PageRank DN-Unnamed 50
Homo sapiens, Enrichr library Rummagene signatures

Study: PMC6547541
Set type: gene sets mined from supplementary tables of open-access papers
Resource: https://rummagene.com/

Labelled down (110):
- RPLP0P6 (ribosomal protein lateral stalk subunit P0 pseudogene 6)
- PBX1 (PBX homeobox 1)
- H1-2 (H1.2 linker histone, cluster member)
- TGIF2 (TGFB induced factor homeobox 2)
- SIRT6 (sirtuin 6)
- RB1CC1 (RB1 inducible coiled-coil 1)
- TADA3 (transcriptional adaptor 3)
- SIX3 (SIX homeobox 3)
- TCF3 (transcription factor 3)
- TFAM (transcription factor A, mitochondrial)
- PRKDC (protein kinase, DNA-activated, catalytic subunit)
- RAF1 (Raf-1 proto-oncogene, serine/threonine kinase)
- PDPK1 (3-phosphoinositide dependent protein kinase 1)
- POU2AF1 (POU class 2 homeobox associating factor 1)
- SMG5 (SMG5 nonsense mediated mRNA decay factor)
- VTN (vitronectin)
- ZFHX3 (zinc finger homeobox 3)
- TRIM8 (tripartite motif containing 8)
- RBM39 (RNA binding motif protein 39)
- MED1 (mediator complex subunit 1)
- NKX6-1 (NK6 homeobox 1)
- ZXDA (zinc finger X-linked duplicated A)
- KANK2 (KN motif and ankyrin repeat domains 2)
- STAT1 (signal transducer and activator of transcription 1)
- TET2 (tet methylcytosine dioxygenase 2)
- NACC1 (nucleus accumbens associated 1)
- SMARCA2 (SWI/SNF related BAF chromatin remodeling complex subunit ATPase 2)
- RHOG (ras homolog family member G)
- PAWR (pro-apoptotic WT1 regulator)
- MORF4L1 (mortality factor 4 like 1)
- SEC16B (SEC16 homolog B, endoplasmic reticulum export factor)
- POLR2H (RNA polymerase II, I and III subunit H)
- RPS6KB2 (ribosomal protein S6 kinase B2)
- TRADD (TNFRSF1A associated via death domain)
- POM121 (POM121 transmembrane nucleoporin)
- TARBP2 (TARBP2 subunit of RISC loading complex)
- PINK1 (PTEN induced kinase 1)
- NFKBIB (NFKB inhibitor beta)
- RPL9 (ribosomal protein L9)
- ESR1 (estrogen receptor 1)
- ZMIZ2 (zinc finger MIZ-type containing 2)
- MKKS (MKKS centrosomal shuttling protein)
- NR2F2 (nuclear receptor subfamily 2 group F member 2)
- SOX8 (SRY-box transcription factor 8)
- SFPQ (splicing factor proline and glutamine rich)
- TAF8 (TATA-box binding protein associated factor 8)
- WWC1 (WW and C2 domain containing 1)
- PDPK2P (3-phosphoinositide dependent protein kinase 2, pseudogene)
- ZNF880 (zinc finger protein 880)
- UBAP2 (ubiquitin associated protein 2)
- U2AF2 (U2 small nuclear RNA auxiliary factor 2)
- SMARCB1 (SWI/SNF related BAF chromatin remodeling complex subunit B1)
- TFE3 (transcription factor binding to IGHM enhancer 3)
- MRTFA (myocardin related transcription factor A)
- LEPR (leptin receptor)
- STK16 (serine/threonine kinase 16)
- RPS2 (ribosomal protein S2)
- PLA2G1B (phospholipase A2 group IB)
- MTA1 (metastasis associated 1)
- MED12 (mediator complex subunit 12)
- PROX1 (prospero homeobox 1)
- POM121B (POM121 transmembrane nucleoporin B (pseudogene))
- MED22 (mediator complex subunit 22)
- MECP2 (methyl-CpG binding protein 2)
- TNIP2 (TNFAIP3 interacting protein 2)
- PTK2B (protein tyrosine kinase 2 beta)
- HIF1A (hypoxia inducible factor 1 subunit alpha)
- ONECUT1 (one cut homeobox 1)
- THRAP3 (thyroid hormone receptor associated protein 3)
- ZXDB (zinc finger X-linked duplicated B)
- TRIM38 (tripartite motif containing 38)
- PIM1 (Pim-1 proto-oncogene, serine/threonine kinase)
- NR5A2 (nuclear receptor subfamily 5 group A member 2)
- NCOA2 (nuclear receptor coactivator 2)
- ERP29 (endoplasmic reticulum protein 29)
- ZBTB22 (zinc finger and BTB domain containing 22)
- MICAL2 (microtubule associated monooxygenase, calponin and LIM domain containing 2)
- MYBL2 (MYB proto-oncogene like 2)
- SIRT7 (sirtuin 7)
- XRCC6 (X-ray repair cross complementing 6)
- LMNA (lamin A/C)
- PTPN22 (protein tyrosine phosphatase non-receptor type 22)
- RPL7 (ribosomal protein L7)
- NFKB2 (nuclear factor kappa B subunit 2)
- MAVS (mitochondrial antiviral signaling protein)
- IRAK1 (interleukin 1 receptor associated kinase 1)
- SETD7 (SET domain containing 7, histone lysine methyltransferase)
- KLF6 (KLF transcription factor 6)
- SMAD1 (SMAD family member 1)
- LTF (lactotransferrin)
- RNF40 (ring finger protein 40)
- SMARCD3 (SWI/SNF related BAF chromatin remodeling complex subunit D3)
- RUVBL2 (RuvB like AAA ATPase 2)
- RGS2 (regulator of G protein signaling 2)
- ITGA6 (integrin subunit alpha 6)
- JUN (Jun proto-oncogene, AP-1 transcription factor subunit)
- PLA2G10 (phospholipase A2 group X)
- SPRED2 (sprouty related EVH1 domain containing 2)
- PSMB10 (proteasome 20S subunit beta 10)
- RTF1 (RTF1 homolog, Paf1/RNA polymerase II complex component)
- YAP1 (Yes1 associated transcriptional regulator)
- UBXN2A (UBX domain protein 2A)
- RPL39 (ribosomal protein L39)
- SCAP (SREBF chaperone)
- RNF25 (ring finger protein 25)
- POM121C (POM121 transmembrane nucleoporin C)
- NFIA (nuclear factor I A)
- RPLP0 (ribosomal protein lateral stalk subunit P0)
- SMAD6 (SMAD family member 6)
- PRDM16 (PR/SET domain 16)
